HUH7
Homo sapiens, Harmonizome dataset DepMap CRISPR Gene Dependency

Hepatocellular Carcinoma cell line (Cancer Dependency Map)

Link: https://depmap.org/portal/cell_line/ACH-000480
Set type: cell line
Association: gene-cell line associations by sensitivity of cell line to gene knockdown
Measurement: relative cell proliferation

Genes (612):
NR5A2, CLRN2, NUP62CL, FGFR4, TRIM71, KLB, FAXDC2, ADGRL3, SPSB2, CALU, OR5AK2, OR56A3, SAP30L, CDH18, SUN3, HHEX, TLE1, PDILT, TBC1D8B, SDR16C5, PODN, DACT2, SLC1A6, SCN2A, ZNF551,
SOST, CALR, UCHL1, PLCG1, OR2M2, UBE2G1, PGM5, GREB1L, KLHDC9, CSRP2, MBOAT4, NUPR1, RIBC1, SLC27A3, STK35, ZDHHC24, PRRC2B, RNASEH1, GALNT6, NXPH1, MCHR1, RREB1, SNTB2, PCDHA3, HMGCS2,
ZNF543, SNURF, PRM1, ANP32B, TOR4A, DNAJC25, SELENOI, C1QL3, L3MBTL2, AUNIP, FOXE1, TDP1, TBC1D25, RGS9BP, IFNA1, HOXA5, RHNO1, LCN9, TMEM52B, NPAP1, NTRK3, RGS2, RTN4RL2, OR9Q2, ZBTB49,
CELSR3, TNNC2, ZNRF1, HLA-DQA1, EPS15L1, BABAM1, TPRG1L, TMEM132A, CEBPA, SEC14L5, TTBK2, KCTD4, NTS, NDRG4, ZNF248, OR6Q1, SP5, KLK7, XKR8, PSG5, CCK, ALG9, SLIT1, CEP85L, YDJC,
CKMT2, OR4C6, ALG12, NUDT11, MPDU1, OR9G4, LRRCC1, KRTAP3-1, TNFSF15, RAET1E, LRIT1, PLK3, GPR180, DYM, FCSK, ZFPM1, TEKTL1, MLC1, EPS8L1, OR5J2, LPCAT3, CASP14, TANC1, DISC1, PLAAT2,
AMT, TSTD1, TRIM22, IFI27L1, H2BW1, CORO1A, RESP18, HCAR2, DOK2, TRIM44, GJA8, FN3K, MPV17L, CRLF1, HS3ST4, HOXA7, PKIG, CCP110, LCE2D, COL4A4, FOXD3, NXPH2, PKHD1, FLRT1, KASH5,
AMELX, CHST14, EOGT, KLK14, ACSM2A, FNDC3B, CADPS, DEFA5, STARD13, BMP1, DAPL1, OSBPL9, BDH2, AVPR2, SPINK7, ARHGEF4, KRTAP4-4, ANKRD33, CYTL1, STARD8, LRP2, FIGN, OPTC, BICDL1, VAT1,
DUSP23, SOCS6, RNF185, BTBD9, TAC3, HM13, RYR1, MAPKAPK5, DDRGK1, ITGB7, RCN2, FBLN2, CHML, EIF4EBP1, CTDSPL2, SAMTOR, TMEM205, DMAC1, SCLY, PILRB, OR5B3, GANAB, RBPMS2, EGFLAM, ITGA11,
CHST10, SPATA25, GAGE12H, PCDHB10, JPH3, KRABD1, OR51L1, DBNDD1, SYT12, IDI1, TLR9, APOBEC3B, SLC34A3, GRXCR1, TRIM77, LRRC49, CDK13, CAPG, APBB2, CLPB, JUND, NIBAN3, ADAM12, MMP21, TSPAN4,
CDK15, MYADM, RBL2, USP17L13, MPO, SLC25A36, NRGN, ADCYAP1, REG1A, TCF25, PPP1R12B, AUH, DEPDC4, INSR, TLCD3B, NUDT5, MMRN2, RASD2, IFRD2, SCAF8, LIN7C, PLCB1, SPR, GSTA1, ZSCAN32,
UNC13B, CCER1, HOXB6, MLNR, NR5A1, CABP7, ZNF488, DLX2, CDK5RAP3, DPM1, UBXN4, AVPR1A, DNAAF5, HLA-G, HSPG2, TAS2R10, GUCD1, PIERCE1, DNMT3L, FAM186B, CIP2A, SEZ6, SLC9A6, OR1C1, ARPP21,
C20orf144, NBN, CRACD, CPSF7, IFIH1, PLCXD3, SPSB1, TNIK, ADH1B, ARRB1, LEMD1, TDRD7, MCTP1, MMP14, SLC15A3, MEGF9, OR56A1, ATN1, ANP32A, SPMIP6, PRR12, TRIT1, HHAT, OR5H14, PKP4,
EGLN1, DIO3, CARD11, CDCA7, PECR, RPRM, DCAF6, GPR162, CNTFR, ALG3, ACKR4, KRTAP4-9, ZNF287, MTCH2, CDHR4, B4GALT2, FAM81A, RAB27A, HSD17B3, ESM1, KIF7, PRPS1, DPM3, SLC16A7, B3GNT3,
LIN28B, TRDN, CEP63, WRAP53, KNOP1, ZNF747, LARP6, SETD5, OR2G2, LCN8, RIDA, DNAH1, SLC48A1, CCDC117, STOM, PCDHA9, PDE4C, CTNNB1, DERL2, TMEM59, THAP12, RASA4, RAB3A, NELL1, SULT6B1,
CXCL12, CARNMT1, SLITRK5, MTARC1, CD58, SMIM3, MLYCD, CHI3L2, FOXA2, MISP, IRX1, OCRL, LTB, PIGL, PTGES3, ARID3C, HHATL, CENPO, HACD2, PRSS38, SCN4B, ZW10, NCOR1, DOLPP1, ELFN2,
CD52, NOS1AP, CTXN1, SLC11A2, HROB, COL22A1, ALKBH5, ZNF236, GIT1, CYLD, HEPH, HES7, TRMT2A, NPS, ZNF841, CRIM1, NUDT17, MIB1, BMPR1A, MTRFR, PHC1, ADRB1, CCDC70, FGD2, GFPT2,
EPM2AIP1, SLC9A9, ANO2, NINJ2, FAM174B, GRIN3B, TMEM260, DIO1, NDST4, GPR119, TPGS1, SLC25A17, MAP1B, USP42, TSACC, CLDN1, MAPK3, CDK16, COP1, STARD9, ANKRD53, CDC42SE1, SSTR3, MROH7, SLCO1A2,
GMEB1, PHYHD1, GPR50, GSDMB, CA3, LY75, PRAMEF1, CENPU, GATC, CEP57, SLC26A7, MON2, SLC25A28, ARIH2, PHEX, CDC42EP1, OR6C1, PILRA, CCL5, GRIA4, TAFA2, RTL8C, LRRC10B, CLEC4E, IGDCC4,
NDUFA5, CLEC2L, SIK2, NTN4, OXSM, OR4M1, TFAP2D, SYTL4, ITPKC, ATP11A, VMA21, MAGIX, SEC62, SLC22A14, GABRR2, CSTF2T, PLA2G5, MIF4GD, ADTRP, SMDT1, DLX3, FXYD2, MARCHF6, SCAF11, MIP,
CARS2, NKX3-2, SLC29A3, IKBIP, ADAT2, KRTAP4-5, RBM33, CCDC182, GRID2IP, PTRH1, C14orf93, VMO1, CYBRD1, SLIT3, PLPP4, CEP295NL, CFAP97D1, GRSF1, PLD4, ZEB1, FXYD3, CLIP1, CD160, HEYL, SURF4,
LPO, SLC9B2, SRRM2, BRI3, SGSM3, LUM, JAGN1, NFE2L2, MRPS30, LTK, COG7, BRMS1, NR2E1, SLC29A2, MRPL2, C19orf73, SLC10A3, GREM2, CHST8, DNAJC24, CADM2, MYLK2, MAP1LC3B, OR9Q1, MAIP1,
DPM2, ATXN2L, OR52W1, ARMC5, OR4D11, HOXB4, FKBP1A, PTGER3, LRP12, CXCL16, MBD1, PROCA1, GADD45G, ZYG11A, TAC4, TAF7L, COG5, FRS2, PRSS33, UBR3, HSD17B12, OR10AD1, KBTBD7, CEP295, STT3A,
PKP1, RECQL, TTLL12, PAG1, KRT6A, MTERF2, GRID2, NDUFA1, IL4, KRTAP19-5, ETFA, MTERF3, APOLD1, RIPK2, FOXK2, ZNF154, E2F1, PTPN9, IFFO1, CMTR2, MOGS, IL22RA1, MEX3A, SERPINE1, PROM2,
PAGE2, SAFB, MIPEP, HAPLN2, SLC25A33, ZNF443, CHTOP, MRGPRX3, BLMH, ADPRS, EDN2, TMEM54, RPL22L1, OR10G7, TNR, MEOX1, GLRX3, SLAMF8, TPM1, KRTCAP3, MARCHF8, PLSCR4, H4C8, PF4V1, SZRD1,
LNPK, PDE6A, FAM24B, POM121L12, STRIP1, PPFIA3, CXXC1, UTF1, WDR86, HOXD12, IGFL2, LGALS9B
